protein K33-linked deubiquitination
Canis lupus familiaris, Gene Ontology annotations

A protein deubiquitination process in which a K33-linked ubiquitin chain, i.e. a polymer of ubiquitin formed by linkages between lysine residues at position 33 of the ubiquitin monomers, is removed from a protein.

Identifier: GO:1990168
Parent terms: is a protein deubiquitination
Aspect: biological process
Evidence codes: IEA electronic annotation

Genes annotated directly: involved in, IEA (5):
TNFAIP3 ZRANB1 OTUD6A USP38 YOD1
